Structure: ALMR
Species: Caenorhabditis elegans
Database: WormBase anatomy annotations
Description: Anterior lateral microtubule cell, touch receptor
Identifier: WBbt:0003953
Parent terms: is a ALM; is a embryonic cell

Genes expressed here (105):
- acp-2 (ACid Phosphatase family): WBPaper00041802
- acr-23 (Acetylcholine receptor monepantel-1;Betaine receptor acr-23): WBPaper00044443
- aex-6 (small monomeric GTPase): WBPaper00046959
- ahr-1 (Aryl hydrocarbon receptor protein 1): WBPaper00055360 | enriched, WBPaper00061340
- alr-1 (Homeobox ARX homolog alr-1): WBPaper00026656; WBPaper00038207; WBPaper00048760; 1 more | enriched, WBPaper00061340
- ari-1.1 (E3 ubiquitin-protein ligase ari-1.1): WBPaper00027075; WBPaper00048760
- cam-1 (Tyrosine-protein kinase receptor cam-1): WBPaper00003653; WBPaper00003851
- catp-8 (putative manganese-transporting ATPase catp-8): WBPaper00061583
- ceh-13 (Homeobox protein ceh-13): WBPaper00048760; WBPaper00048777
- ceh-14 (LIM/homeobox protein ceh-14): WBPaper00042307
- ceh-20 (Homeobox protein ceh-20): WBPaper00025016; WBPaper00048777; WBPaper00060123
- chdp-1 (Calponin homology domain-containing protein): WBPaper00049835 | enriched, WBPaper00061340
- coel-1 (Tubulin-specific chaperone cofactor E-like protein): WBPaper00044287 | enriched, WBPaper00061340
- crml-1 (CARMIL pleckstrin homology domain-containing protein): WBPaper00032941; WBPaper00038444
- daf-1 (Cell surface receptor daf-1): WBPaper00004282
- daf-5 (Ski protein homolog): uncertain, WBPaper00006425
- ddl-2 (WASH complex subunit homolog 1): uncertain, WBPaper00040689
- deg-3 (Acetylcholine receptor subunit alpha-type deg-3): WBPaper00002167
- degt-1 (Acid-sensing ion channel 1): WBPaper00036335
- dop-1 (Dopamine receptor 1): WBPaper00006180 | enriched, WBPaper00061340 | uncertain, WBPaper00006389
- dsh-1 (DiSHevelled related): WBPaper00048681
- dyn-1 (Dynamin): WBPaper00003275; WBPaper00048760
- eat-4 (Major facilitator superfamily (MFS) profile domain-containing protein;putative vesicular glutamate transporter eat-4): WBPaper00003349; WBPaper00044482; WBPaper00060815
- egl-2 (Potassium voltage-gated channel protein eag): WBPaper00003771; WBPaper00048760 | enriched, WBPaper00061340
- egl-21 (Carboxypeptidase E): WBPaper00005776 | enriched, WBPaper00061340
- egl-3 (Neuroendocrine convertase 2): WBPaper00004977
- egl-46 (Transcription factor egl-46): uncertain, WBPaper00004624
- elp-1 (Echinoderm microtubule-associated protein-like elp-1;HELP domain-containing protein): WBPaper00032363 | enriched, WBPaper00061340
- exc-9 (Cysteine-rich protein 1): WBPaper00031650; WBPaper00048760
- fbl-1 (Fibulin-1): WBPaper00026765
- flp-20 (FMRF-Like Peptide): WBPaper00024197; WBPaper00060815 | enriched, WBPaper00061340
- frpr-12 (G-protein coupled receptors family 1 profile domain-containing protein): WBPaper00062108
- gab-1 (Gamma-aminobutyric acid receptor subunit beta): WBPaper00050266; WBPaper00040420 | enriched, WBPaper00061340
- glr-8 (Ionotropic glutamate receptor L-glutamate and glycine-binding domain-containing protein): WBPaper00004567; WBPaper00060815 | enriched, WBPaper00061340
- goa-1 (Guanine nucleotide-binding protein G(o) subunit alpha): WBPaper00002141
- hlh-14 (Helix-loop-helix protein 14): WBPaper00039776
- inx-7 (Innexin;Innexin-7): WBPaper00034741
- klp-20 (Kinesin-like protein klp-20): WBPaper00065085
- kqt-1 (Potassium voltage-gated channel subfamily KQT member 5): WBPaper00025059 | enriched, WBPaper00061340
- kqt-3 (Potassium voltage-gated channel subfamily KQT member 1): WBPaper00025059 | enriched, WBPaper00061340
- kvs-4 (BTB domain-containing protein;putative voltage-gated potassium channel subunit kvs-4): WBPaper00049107
- let-7 (ncRNA): WBPaper00042278
- lgc-12 (Ligand-Gated ion Channel): WBPaper00048760 | enriched, WBPaper00061340
- lgc-37 (Ligand-Gated ion Channel): WBPaper00050266; WBPaper00040420
- lgc-55 (Ligand-Gated ion Channel): WBPaper00034683
- lin-14 (Protein lin-14): WBPaper00001137; WBPaper00001468; WBPaper00041184
- lin-4 (ncRNA): WBPaper00041184
- lin-41 (Protein lin-41): WBPaper00042278; WBPaper00061922
- max-2 (Serine/threonine-protein kinase max-2;non-specific serine/threonine protein kinase): WBPaper00028729
- mbl-1 (Muscleblind-like protein): WBPaper00057064; WBPaper00065972 | enriched, WBPaper00061340
- mec-10 (Degenerin mec-10): WBPaper00001871; WBPaper00036335 | enriched, WBPaper00061340
- mec-19 (uncharacterized protein): WBPaper00040420 | enriched, WBPaper00061340
- mec-2 (Band 7 domain-containing protein;Mechanosensory protein 2): WBPaper00002333; WBPaper00024569 | enriched, WBPaper00061340
- mec-3 (Mechanosensory protein 3): WBPaper00001237; WBPaper00048777; WBPaper00060123; 1 more | enriched, WBPaper00061340
- mec-4 (Degenerin mec-4): WBPaper00002471; WBPaper00003265; WBPaper00059213 | enriched, WBPaper00061340
- mec-6 (Mechanosensory abnormality protein 6): WBPaper00005591 | enriched, WBPaper00061340
- mec-7 (Tubulin beta-1 chain): WBPaper00001570; WBPaper00001829; WBPaper00001881; 2 more | enriched, WBPaper00061340
- mec-8 (RRM domain-containing protein): WBPaper00005568; WBPaper00057064 | enriched, WBPaper00061340
- mfb-1 (F-box domain-containing protein): WBPaper00046423
- mig-10 (Abnormal cell migration protein 10): WBPaper00027185; WBPaper00048760
- mig-2 (Ras-related C3 botulinum toxin substrate 1;Signal recognition particle protein): WBPaper00002878; WBPaper00048760
- mir-234 (ncRNA): WBPaper00056892
- mir-241 (ncRNA): WBPaper00042278; WBPaper00048760
- mir-84 (ncRNA): WBPaper00042278
- mps-1 (MiRP K channel accessory Subunit): WBPaper00005801
- mtd-1 (Protein mtd-1): WBPaper00005559 | enriched, WBPaper00061340
- ncs-7 (EF-hand domain-containing protein): WBPaper00040420 | enriched, WBPaper00061340
- nefr-1 (Protein kinase domain-containing protein): WBPaper00058719
- nid-1 (Nidogen): WBPaper00003979
- nlp-69 (Neuropeptide-Like Protein): WBPaper00040420 | enriched, WBPaper00061340
- nlp-7 (Neuropeptide-like protein 7): WBPaper00035424
- pag-3 (Zinc finger protein GFI1 homolog pag-3): WBPaper00002800 | enriched, WBPaper00061340
- pat-2 (Integrin alpha pat-2): WBPaper00045249
- pat-4 (Integrin-linked protein kinase homolog pat-4): WBPaper00005261
- pat-6 (Paralyzed arrest at two-fold protein 6): WBPaper00005915
- pdfr-1 (Calcitonin receptor-like protein 1): WBPaper00031656; WBPaper00041718; WBPaper00060815 | enriched, WBPaper00061340
- pkc-1 (Protein kinase C;Protein kinase C-like 1B): WBPaper00001919
- poml-1 (PON (paraoxonase) and MEC-6 Like): WBPaper00048760 | enriched, WBPaper00061340
- ptl-1 (Microtubule-associated protein): WBPaper00002601; WBPaper00032203
- rhgf-2 (DH domain-containing protein): WBPaper00040835 | enriched, WBPaper00061340
- rpm-1 (E3 ubiquitin-protein ligase rpm-1): WBPaper00031651
- sad-1 (Serine/threonine kinase SAD-1): WBPaper00057064 | enriched, WBPaper00061340
- sax-7 (Fibronectin type-III domain-containing protein;Neuroglian)
- sdn-1 (Syndecan;putative syndecan): WBPaper00051317
- srh-130 (Serpentine Receptor, class H): WBPaper00053510
- srv-27 (G-protein coupled receptors family 1 profile domain-containing protein): WBPaper00053510
- str-33 (G-protein coupled receptor str-33): WBPaper00040224
- svh-5 (ETS domain-containing protein;Ets-domain protein): WBPaper00004512 | enriched, WBPaper00061340
- tba-1 (Tubulin alpha chain): WBPaper00002176; WBPaper00002275 | enriched, WBPaper00061340
- tiam-1 (DH domain-containing protein): WBPaper00041074 | enriched, WBPaper00061340
- tol-1 (TIR domain-containing protein): WBPaper00004692 | enriched, WBPaper00061340
- txdc-9 (Thioredoxin domain-containing protein 9): WBPaper00046308 | enriched, WBPaper00061340
- tyra-2 (Tyramine receptor tyra-2): WBPaper00026606; WBPaper00048760
- unc-32 (V-type proton ATPase 116 kDa subunit a 1): WBPaper00004601
- unc-36 (Voltage-dependent calcium channel unc-36): WBPaper00027747
- unc-51 (Serine/threonine-protein kinase unc-51): WBPaper00059453
- unc-62 (Homeobox protein unc-62): WBPaper00048777; WBPaper00060123 | enriched, WBPaper00061340
- unc-69 (Short coiled-coil protein;Short coiled-coil protein homolog): WBPaper00027646
- unc-7 (Innexin;Innexin unc-7): WBPaper00059213
- unc-73 (CRAL-TRIO domain-containing protein;DH domain-containing protein;Rho guanine nucleotide exchange factor 26;Triple functional domain protein): WBPaper00003027
- unc-86 (Transcription factor unc-86): WBPaper00001357; WBPaper00060123; WBPaper00060815 | enriched, WBPaper00061340
- unc-9 (Innexin;Innexin unc-9): WBPaper00034741 | enriched, WBPaper00061340
- unc-97 (LIM domain-containing protein unc-97): WBPaper00003361 | enriched, WBPaper00061340
- zag-1 (Zinc finger E-box-binding homeobox protein zag-1): WBPaper00055360; WBPaper00060123 | enriched, WBPaper00061340
- zyg-8 (Serine/threonine-protein kinase zyg-8): WBPaper00041513

Genes expressed here: WBPaper00005356 | enriched, WBPaper00061340 (5):
- cct-2 (T-complex protein 1 subunit beta)
- nssp-76 (Activin_recp domain-containing protein)
- mec-17 (Alpha-tubulin N-acetyltransferase 1;N-acetyltransferase domain-containing protein)
- cct-4 (T-complex protein 1 subunit delta)
- C03A3.3 (Metallo-beta-lactamase domain-containing protein)

Genes expressed here: WBPaper00048760 (5):
- dgn-1 (Dystroglycan 1)
- elpc-1 (Elongator complex protein 1)
- mab-21 (Protein male abnormal 21)
- nipi-3 (Protein nipi-3)
- sam-10 (Single-stranded DNA-binding protein homolog sam-10)

Genes expressed here: WBPaper00060123 (16):
- ceh-89 (Homeodomain-only protein)
- ceh-41 (Homeobox domain-containing protein)
- ceh-18 (Homeobox protein ceh-18;POU domain protein)
- ceh-100 (Homeobox domain-containing protein)
- ceh-30 (Homeobox protein ceh-30)
- ceh-44 (Homeobox protein cut-like ceh-44)
- vab-3 (Paired box protein 6 homolog)
- ceh-21 (Homeobox protein ceh-21)
- ceh-88 (Homeobox domain-containing protein)
- ceh-38 (Homeobox protein ceh-38;One cut domain family member)
- ceh-82 (Homeobox domain-containing protein)
- ceh-58 (Homeobox domain-containing protein)
- ceh-74 (Homeobox domain-containing protein)
- ceh-39 (Homeobox protein ceh-39)
- ceh-48 (One cut domain family member)
- hmbx-1 (Homeobox-containing protein 1)

Genes expressed here: enriched, WBPaper00061340 (449):
F42A9.9, npr-12, cnt-1, F21D12.3, W02C12.2, klc-2, F58B4.2, fpn-1.2, twk-35, T05B9.2, F39B2.3, H01G02.3, cls-3, frpr-13, max-1, sru-27, F58E2.5, T14B4.8, F25F2.1, eri-1, mec-14, R02D5.1, nssp-60, hinf-1, H20E11.3,
ssq-2, cest-6, gcy-35, his-72, ctsa-1.1, edc-3, cct-1, casy-1, F59F5.5, unc-13, rtcb-1, C54E10.6, Y6B3B.7, W08F4.3, gly-5, F53F4.4, mes-2, dlgr-1, unc-24, uev-1, sbt-1, nssp-83, C35C5.10, B0457.4, T24F1.4,
cct-8, gly-12, nex-1, gcy-34, col-90, his-45, F29A7.4, srh-246, nrde-2, atic-1, Y34D9A.8, F14H3.4, cank-26, fbxc-48, bug-1, arr-1, fbxa-210, C24A8.5, cnnm-2, W08F4.12, K06B4.4, oma-1, chp-1, srxa-19, lin-5,
F35G2.3, hot-9, mec-15, mcu-1, ift-43, T25B2.3, tbca-1, col-44, C14A11.5, lntl-1, cpin-1, gpc-2, ssq-1, cog-1, tin-13, E03H12.9, ric-19, hsp-70, tsp-20, lgc-52, ncs-2, F41C3.7, R08F11.1, F52G3.1, nhr-207,
F15G9.1, K06A5.3, cysl-3, soem-1, pfd-5, vab-1, ddr-1, hosl-1, nlp-50, tent-5, DY3.8, trh-1, his-37, F15G9.5, twk-29, C28H8.5, T23C6.4, Y54G11A.1, ZC8.6, unc-46, col-92, F38B6.6, ZC487.1, F54D11.3, Y47A7.2,
sro-1, unc-103, marc-5, math-49, ptp-3, D2005.6, ncx-4, tpan-1, F45E12.6, C05D11.1, K09C8.9, dma-1, B0310.6, F54H5.2, ccch-1, E02A10.3, plp-1, kmo-1, Y47D3A.20, C02B8.12, pde-4, zhp-4, F55C10.5, nlp-43, cest-32,
Y54G11A.19, acdh-6, hsp-12.6, cct-7, ugt-50, fbxc-58, C15C8.5, vamp-8, F32D1.3, ZK721.3, F43C11.11, arrd-18, srlf-4, F57B7.2, clec-60, calf-1, his-41, cwn-2, Y44A6B.3, Y62H9A.14, arc-1, marc-4, M01H9.4, W07E6.5, gcy-33,
jip-1, dos-1, Y44A6D.7, C30F8.3, zim-1, clip-1, jkk-1, B0024.4, Y52D5A.2, F33A8.7, nlp-10, F13D11.4, tbcb-1, fbxa-80, K05B2.2, C56C10.9, lgc-31, dpy-30, glb-3, F09D12.2, Y5H2A.4, asah-1, fbxb-98, R05C11.4, K07F5.8,
Y47H9B.2, unc-71, F43G9.13, B0280.7, tsp-8, cpna-4, fhod-1, znf-598, sqv-7, mrps-14, ZK265.7, ric-4, F56F10.2, F01D5.8, pqn-71, F38G1.3, iglr-3, ser-6, C08G9.1, gldi-10, C50D2.2, nhr-175, F20D6.8, D2005.3, eva-1,
F49E12.10, F54F12.2, inx-1, unc-18, prkl-1, F54H12.8, dlc-5, msra-1, T04F8.9, idpp-12, Y57G11C.22, irk-1, K09H11.6, unc-76, F08G12.5, lfi-1, zyx-1, C24A3.2, T10G3.8, T04C12.9, snn-1, Y73F8A.5, C52B9.10, R12B2.8, mec-12,
frm-4, F45E10.2, ipp-5, clc-27, prx-3, E01G6.2, T28D9.1, gcy-37, Y51H4A.1, nlp-119, kdin-1, Y67D8C.22, B0507.3, F32B5.2, unc-2, C50E3.6, uggt-2, rbf-1, mec-9, gpap-1, nssp-3, idpp-6, sshk-1, cutl-18, F53C11.5,
T19D12.6, R09E10.6, F13E9.11, npr-3, wrk-1, F38B2.4, B0507.9, fat-1, R03G8.3, C54G4.5, T21B4.15, his-38, unc-64, cct-6, acr-24, taf-3, ptr-5, nlp-48, C46C2.6, F07C3.9, ZK666.14, ugt-52, daf-25, T10B5.4, srn-1,
twk-10, lst-6, hsp-16.2, hsp-16.41, par-5, sms-2, R05D7.3, pugs-3, Y44A6C.1, lea-1, hmg-11, C46C11.3, C01F1.6, cin-4, Y54G2A.26, cdka-1, C50F4.6, ebp-2, C14H10.3, F15G9.2, fbxb-76, Y32F6A.4, cct-5, col-149, ZK353.10,
K07D4.4, sel-8, AH9.6, srv-25, C25B8.8, F30F8.5, R04B3.2, acp-5, ZC239.15, F09G8.5, ZC84.7, F49C5.3, R11D1.2, hpo-13, ada-2, C23F12.3, nspb-11, ceh-28, C06E7.4, znf-474, mec-1, acr-12, gcsh-1, pes-1, pkd-2,
C17B7.9, lgc-40, lst-5, ssp-9, F46C5.2, ccdc-149, ora-1, srz-59, F54H5.3, attf-4, ZK666.8, nekl-3, nssp-41, nmtn-1, nfki-1, ZC21.10, pfd-4, F16C3.1, chs-1, F59E12.6, F52E10.4, hsf-1, far-1, F59G1.4, sra-11,
nape-1, sre-4, plp-2, him-19, T01G1.2, F44E2.10, Y32G9B.1, sru-40, C30G12.4, gnrr-5, idpc-7, hrdl-1, mec-18, F30A10.3, srv-26, Y42H9AR.5, fbxa-167, col-115, rab-6.1, T14B4.9, gpla-1, glr-7, nlf-1, F53B1.3, adbp-1,
C09E9.1, frpr-6, magu-3, srh-18, C03H5.6, T11F8.1, ndx-1, cyn-9, chil-16, unc-53, ssp-28, sdz-24, nac-3, D1044.7, Y44A6C.2, cmk-1, R09H10.5, C05G5.3, F14D7.8, sup-12, pup-2, pqn-25, clec-47, abu-4, R02F2.1,
D2007.2, cutl-26, srb-5, nssp-65, klp-7, ZC190.5, efn-4, flp-27, F15G9.6, rabi-1, frm-1, pgp-10, F36G3.1, F38B7.3, pqn-2, C04F12.7, K07A12.8, col-180, Y92H12BR.2, C05D9.7, F57A10.2, K07A1.6, cutl-17, K07F5.12
